# cyclic-nucleotide phosphodiesterase activity

Organism: Mus musculus
Source: Gene Ontology annotations
Aspect: molecular function
Evidence codes: IBA biological aspect of ancestor; IDA direct assay; IEA electronic annotation; ISO sequence orthology

Catalysis of the reaction: a nucleoside cyclic phosphate + H2O = a nucleoside phosphate.

Genes annotated directly (6):
- Mpped1 (metallophosphoesterase domain containing 1): enables, IBA
- Pde1b (phosphodiesterase 1B, Ca2+-calmodulin dependent): enables, ISO; ISO PMID:9003415
- Pde5a (phosphodiesterase 5A, cGMP-specific): enables, IDA PMID:12554648
- Pde3b (phosphodiesterase 3B, cGMP-inhibited): enables, IEA
- Mpped2 (metallophosphoesterase domain containing 2): enables, IBA
- Pde3a (phosphodiesterase 3A, cGMP inhibited): enables, IEA

Genes annotated directly: enables, ISO (4):
Pde7a, Pde4d, Pde10a, Pde4a

Further genes annotated to more specific terms (20):
Adprm, Cnp, Enpp1, Pde11a, Pde1a, Pde1c, Pde2a, Pde4b, Pde4c, Pde6a, Pde6b, Pde6c, Pde6d, Pde6g, Pde6h, Pde7b, Pde8a, Pde8b, Pde9a, Prune1

Identifier: GO:0004112
Parent terms: is a phosphoric diester hydrolase activity
Child terms with annotated genes: 2',3'-cyclic-nucleotide 3'-phosphodiesterase activity (1); 3',5'-cyclic-nucleotide phosphodiesterase activity (26); 2',3'-cyclic-nucleotide 2'-phosphodiesterase activity (1)
